# infantile liver failure syndrome 1

Organism: Mus musculus
Source: Alliance of Genome Resources disease annotations
Evidence codes: IEA electronic annotation

An infantile liver failure syndrome that has material basis in homozygous mutation in the LARS gene (LARS1) on chromosome 5q32.

Associated genes (1):
- Lars1 (leucyl-tRNA synthetase 1): implicated via orthology, IEA based on LARS1 (Hsa), lars1b (Dre)

Identifier: DOID:0080717
Synonyms: acute infantile liver failure-multisystemic involvement syndrome; ILFS1; LARS1-RELATED CONDITION
Parent terms: is a autosomal recessive disease; is a infantile liver failure syndrome
